Pathway: MET activates PTK2 signaling
Species: Rattus norvegicus
Database: Reactome, Enrichment Map gene sets
Identifier: 10186797
Note: members projected from human orthologs

Genes (9):
Itga2, Itga3, Itgb1, Src, Met, Megf6, Hgf, Ptk2, Lama4
